Organism: Homo sapiens
Source: DGIdb

Targets (5):
- HTR2B (5-hydroxytryptamine receptor 2B): agonist; GuideToPharmacology
- HTR6 (5-hydroxytryptamine receptor 6): agonist; GuideToPharmacology
- HTR2A (5-hydroxytryptamine receptor 2A): agonist; GuideToPharmacology
- HTR2C (5-hydroxytryptamine receptor 2C): agonist; GuideToPharmacology
- HTR1A (5-hydroxytryptamine receptor 1A): agonist; GuideToPharmacology

Compound: LYSERGIDE
